regulation of response to drug
Escherichia coli K-12, Gene Ontology annotations

Any process that modulates the frequency, rate or extent of response to drug.

Identifier: GO:2001023
Parent terms: is a regulation of response to stimulus
Regulates: regulates response to xenobiotic stimulus
Aspect: biological process
Evidence codes: IMP mutant phenotype

Genes annotated directly (1):
- baeR (DNA-binding transcriptional activator BaeR): acts upstream of or within, IMP PMID:12107134
